PMC2955618__F6
Homo sapiens, Harmonizome dataset PFOCR Pathway Figure Associations 2024

Runx2-regulated cancer-related gene network (Pathway Figure Optical Character Recognition, )

Study: PMC2955618
Link: https://pfocr.wikipathways.org/figures/PMC2955618__F6.html
Set type: pathway
Association: protein-pathway associations extracted from figures in published literature
Measurement: association by literature curation

Genes (76):
AACS, ACHE, ALCAM, ATF3, BAMBI, BARD1, CD82, CDC6, CDCA7, CEBPA, CLGN, CSF2, CST7, CTDSPL, DLG2, DMBT1, E2F2, EDN2, EPHX1, EZH2, GBP2, GDF15, GJB2, GMNN, GRIN3A,
HIPK2, HTRA1, IL3, ITIH4, LCN2, LOXL4, LRP8, LYAR, MAFB, MERTK, MMP13, MT1X, MYC, NES, NKX3-1, NPTX2, NR2F1, PGC, PMAIP1, POLE2, PRKCD, PSMC3IP, PTGER4, PTGS1, RGS2,
RUNX1, RUNX2, RUNX3, SHBG, SIDT2, SKP2, SLC16A3, SLC40A1, SLPI, SMAD3, SMAD6, SNAI2, SPDEF, SPHK1, SPSB1, ST14, STS, TFPI, TGM2, THBS1, TM4SF1, TNFSF10, TOB1, VEGFA, VRK1,
VTCN1
